protein repair
Xenopus laevis, Gene Ontology annotations

The process of restoring a protein to its original state after damage by such things as oxidation or spontaneous decomposition of residues.

Identifier: GO:0030091
Parent terms: is a protein metabolic process
Aspect: biological process
Evidence codes: IEA electronic annotation

Genes annotated directly (2):
- msrb2.L (methionine sulfoxide reductase B2 L homeolog): acts upstream of or within, IEA
- msrb2.S (methionine sulfoxide reductase B2 S homeolog): acts upstream of or within, IEA
